# Bcl11a (BCL11 transcription factor A)

Organism: Mus musculus
Source: TransmiR v3, ChIP-seq

Level 1: binding at a predicted promoter (13):
mmu-mir-101c, mmu-mir-1942, mmu-mir-23a, mmu-mir-24-2, mmu-mir-27a, mmu-mir-5135, mmu-mir-6236, mmu-mir-6366, mmu-mir-6928, mmu-mir-6930, mmu-mir-7047, mmu-mir-7085, mmu-mir-7677

Level 2: binding at a promoter supported by high-throughput data (16):
- mmu-mir-1839
- mmu-mir-1929
- mmu-mir-219b
- mmu-mir-223
- mmu-mir-3084-1
- mmu-mir-5123
- mmu-mir-5619
- mmu-mir-6897
- mmu-mir-693
- mmu-mir-6967-2
- mmu-mir-6979
- mmu-mir-7009
- mmu-mir-7058
- mmu-mir-719
- mmu-mir-7674
- mmu-mir-7675
